# Anorchia

Organism: Rattus norvegicus
Source: Rat Genome Database disease ontology annotations
Evidence codes: ISO sequence orthology

Genes annotated directly (1):
- Dhx37 (DEAH-box helicase 37): ISO from OMIM; ISO from ClinVar PMID:25741868

Identifier: DOID:9008502
Synonyms: absence of testes; Anorchia, Familial; Congenital absence of testes; Empty scrotum; Testicular Regression, Embryonic; Testicular regression syndrome
Parent terms: is a 46,XY complete gonadal dysgenesis
